Organism: Mus musculus
Source: Gene Ontology annotations
Aspect: biological process
Evidence codes: IDA direct assay; IMP mutant phenotype; ISO sequence orthology; ISS sequence or structural similarity

Genes annotated directly (7):
- Bccip (BRCA2 and CDKN1A interacting protein): acts upstream of or within, ISO
- Blm (Bloom syndrome, RecQ like helicase): involved in, ISO
- Cdk5rap1 (CDK5 regulatory subunit associated protein 1): involved in, ISS; ISO
- Cdk5rap3 (CDK5 regulatory subunit associated protein 3): involved in, ISS; ISO
- Cdkn1a (cyclin dependent kinase inhibitor 1A): acts upstream of or within, IMP PMID:11981756
- Cdkn2a (cyclin dependent kinase inhibitor 2A): acts upstream of or within, IDA PMID:7651726
- Sfn (stratifin): acts upstream of or within, IDA PMID:10767298

Further genes annotated to more specific terms (20):
Spdye4a Inca1 Ccny Tfap4 Cdkn2c Lats2 Wee2 Men1 Apc Psmd10 Pim1 Spdya Lats1 Kat2b Cdk5rap2 Cdkn1b Casp3 Fbxo7 Stil Cdc6

GO term: regulation of cyclin-dependent protein serine/threonine kinase activity
Any process that modulates the frequency, rate or extent of cyclin-dependent protein serine/threonine kinase activity.
Identifier: GO:0000079
Synonyms: regulation of CDK activity
Parent terms: is a regulation of protein serine/threonine kinase activity
Child terms with annotated genes: negative regulation of cyclin-dependent protein serine/threonine kinase activity (17); positive regulation of cyclin-dependent protein serine/threonine kinase activity (9)
